Organism: Homo sapiens
Source: Harmonizome dataset GO Biological Process Annotations 2025
Set type: biological process
Association: gene-biological process associations from curated gene annotations
Measurement: association by literature curation

Genes (9):
PLA2G4E, PLAAT3, NAAA, PLAAT5, ABHD4, NAPEPLD, PLAAT4, PLAAT2, PLAAT1

Gene set: N-acylphosphatidylethanolamine metabolic process
Link: http://amigo.geneontology.org/amigo/term/GO:0070292
